Organism: Homo sapiens
Source: Harmonizome dataset GeneRIF Biological Term Annotations
Set type: biological term
Association: gene-biological term associations from literature-supported statements describing functions of genes
Measurement: association by literature curation

Genes (14):
APOD CD34 CD99 COL1A1 CTSK LRP1 MIR205 NES PDGFB PDGFRB PTGS2 RARB SOX2 TP53

Set: dermatofibrosarcoma
